severe congenital neutropenia 8
Drosophila melanogaster, Alliance of Genome Resources disease annotations

An autosomal dominant severe congenital neutropenia characterized by decreased neutrophils and onset of recurrent bacterial infections in early infancy that has material basis in heterozygous mutation in the SRP54 gene on chromosome 14q13.2.

Identifier: DOID:0112135
Synonyms: autosomal dominant severe congenital neutropenia 8 with or without pancreatic dysfunction and/or neurological abnormalities; SCN8; SDSL; severe congenital neutropenia 8, autosomal dominant, with or without pancreatic dysfunction and/or neurologic abnormalities; severe congenital neutropenia, autosomal dominant 8; Shwachman-Diamond syndrome-like
Parent terms: is a autosomal dominant severe congenital neutropenia
Evidence codes: IEA electronic annotation

Associated genes (1):
- Srp54k (Signal recognition particle 54k): implicated via orthology, IEA based on SRP54 (Hsa), SRP54 (Sce)
